Relations of Homo sapiens SAYSD1 in MSigDB transcription factor motif sets, through Pathway Commons

SAYSD1 has its expression controlled by NRF1; POU3F2.